N(8)-acetylspermidine oxidase (propane-1,3-diamine-forming) activity
Saccharomyces cerevisiae S288C, Gene Ontology annotations

Catalysis of the reaction: N(8)-acetylspermidine + O2 + H2O = 4-acetamidobutanal + propane-1,3-diamine + H2O2. Also active with N(1)-acetylspermine, weak activity with N(1),N(12)- diacetylspermine.

Identifier: GO:0052897
Synonyms: N8-acetylspermidine:oxygen oxidoreductase (propane-1,3-diamine-forming) activity
Parent terms: is a polyamine oxidase activity
Aspect: molecular function
Evidence codes: IEA electronic annotation

Genes annotated directly (1):
- FMS1 (polyamine oxidase): enables, IEA
